Organism: Homo sapiens
Source: Harmonizome dataset Roadmap Epigenomics Histone Modification Site Profiles (part 1 of 3)
Set type: histone modification site profile
Association: gene-histone modification site profile associations by modification of histone near gene in cell or tissue
Measurement: histone DNA-binding by ChIP-seq

Genes (6501):
A4GALT, AACS, AADACL3, AAGAB, AAMP, AAR2, AARD, AARSD1, AASDH, AASDHPPT, ABAT, ABCA17P, ABCA5, ABCB4, ABCB7, ABCB9, ABCC4, ABCC8, ABCD2, ABCD3, ABCE1, ABCG2, ABHD1, ABHD10, ABHD14A,
ABHD14A-ACY1, ABHD14B, ABHD18, ABHD5, ABHD6, ABI3, ABITRAM, ABL1, ABL2, ABLIM2, ABLIM3, ABO, ABRAXAS2, ABTB1, ABTB2, ACACA, ACAD10, ACAD11, ACADL, ACADS, ACADSB, ACAP1, ACAP2, ACAT1, ACBD3,
ACBD4, ACCS, ACE, ACER2, ACER3, ACO1, ACO2, ACOT1, ACOT12, ACOT4, ACOT7, ACOT9, ACOX1, ACOXL, ACP1, ACP6, ACP7, ACSBG1, ACSF2, ACSL1, ACSL4, ACSL6, ACSM3, ACSS2, ACTA1,
ACTA2, ACTL6A, ACTL6B, ACTN2, ACTN3, ACTR10, ACTR1B, ACTR2, ACTR6, ACVR1, ACVR1B, ACVR1C, ACVR2A, ACVR2B, ACYP1, ACYP2, ADA, ADAM11, ADAM12, ADAM17, ADAM19, ADAM23, ADAM28, ADAM33, ADAM8,
ADAM9, ADAMTS1, ADAMTS12, ADAMTS15, ADAMTS20, ADAMTS3, ADAMTS5, ADAMTS6, ADAMTS8, ADAMTSL1, ADAT2, ADAT3, ADCK1, ADCK2, ADCK5, ADCY8, ADCY9, ADD1, ADGB, ADGRA3, ADGRB3, ADGRG6, ADGRL1, ADGRL4, ADH5,
ADI1, ADIPOR1, ADIPOR2, ADISSP, ADK, ADM2, ADM5, ADORA1, ADORA2A, ADORA2A-AS1, ADPGK, ADPRM, ADRA1A, ADRA2C, ADRB1, ADRB2, ADSL, ADSS1, AEBP1, AFAP1, AFDN-DT, AFG1L, AFG2A, AFG2B, AFTPH,
AGBL2, AGBL3, AGBL4, AGK, AGL, AGO2, AGO3, AGO4, AGPAT2, AGTPBP1, AGTR1, AHCY, AHI1, AHI1-DT, AHR, AHSA1, AIDA, AIFM1, AIG1, AIP, AK5, AK7, AK9, AKAP5, AKAP7,
AKAP9, AKIP1, AKR1B1, AKR1E2, AKR7A3, AKT2, AKTIP, ALDH1A2, ALDH1A3, ALDH1B1, ALDH1L1, ALDH3A2, ALDH4A1, ALDH5A1, ALDH6A1, ALDOA, ALG1, ALG10, ALG10B, ALG11, ALG14, ALG2, ALG6, ALG8, ALG9,
ALKAL1, ALKAL2, ALKBH1, ALKBH3, ALKBH4, ALKBH8, ALOX12, ALS2, ALS2CL, AMDHD1, AMER1, AMIGO1, AMIGO2, AMMECR1L, AMN, AMN1, AMPD2, AMPD3, AMPH, AMT, AMZ2P1, ANAPC1, ANAPC10, ANAPC16, ANAPC4,
ANAPC7, ANG, ANGPTL4, ANK2, ANKFY1, ANKH, ANKHD1, ANKHD1-EIF4EBP3, ANKIB1, ANKK1, ANKLE1, ANKLE2, ANKMY1, ANKRA2, ANKRD11, ANKRD12, ANKRD13A, ANKRD13C, ANKRD13C-DT, ANKRD16, ANKRD17, ANKRD18B, ANKRD18DP, ANKRD26, ANKRD27,
ANKRD28, ANKRD31, ANKRD33, ANKRD36, ANKRD36B, ANKRD37, ANKRD42, ANKRD44, ANKRD45, ANKRD46, ANKRD49, ANKRD50, ANKRD53, ANKRD54, ANKS1A, ANKS1B, ANKS3, ANO1, ANO10, ANO3, ANO5, ANO9, ANP32E, ANPEP, ANTKMT,
ANTXR2, ANXA2, ANXA3, ANXA4, ANXA5, ANXA7, AOPEP, AP1AR, AP1B1, AP1G1, AP1M1, AP1M2, AP1S3, AP2A1, AP3M1, AP3M2, AP3S1, AP3S2, AP4B1, AP4E1, AP5Z1, APBA3, APBB1, APBB1IP, APCDD1,
APCDD1L, APH1B, APIP, APLN, APMAP, APOA5, APOB, APOBEC3C, APOLD1, APOM, APOO, APOOL, APPL1, APRT, APTX, AQP11, ARAP2, ARB2A, ARC, AREL1, ARF4, ARFGAP1, ARFGAP3, ARFGEF1, ARFGEF2,
ARFGEF3, ARFIP1, ARFIP2, ARFRP1, ARG2, ARHGAP10, ARHGAP11B, ARHGAP12, ARHGAP18, ARHGAP19, ARHGAP19-SLIT1, ARHGAP24, ARHGAP26, ARHGAP36, ARHGAP5, ARHGAP5-AS1, ARHGAP6, ARHGEF18, ARHGEF3, ARHGEF37, ARHGEF40, ARHGEF9, ARID3A, ARID4B, ARID5B,
ARIH1, ARIH2, ARK2N, ARL1, ARL14EP, ARL15, ARL2, ARL2-SNX15, ARL2BP, ARL4D, ARL5C, ARL6, ARL6IP1, ARL6IP6, ARMC1, ARMC10, ARMC2, ARMC3, ARMC5, ARMC6, ARMC7, ARMC8, ARMC9, ARMCX2, ARMCX4,
ARMCX6, ARMH1, ARMH4, ARNT2, ARPC1A, ARPC2, ARPIN, ARPIN-AP3S2, ARRDC1, ARRDC2, ARRDC4, ARSA, ARSD, ARSI, ARSJ, ARSK, ARSL, ART5, ARV1, AS3MT, ASAH2B, ASAP1, ASAP2, ASAP3, ASB3,
ASB8, ASCL2, ASF1B, ASPG, ASPH, ASPHD2, ASPM, ASPNAT, ASTE1, ASXL2, ATAD1, ATAD2B, ATAD3A, ATAD3B, ATAD5, ATE1, ATF1, ATF2, ATF6, ATF7, ATG10, ATG101, ATG12, ATG13, ATG14,
ATG16L2, ATG2A, ATG2B, ATG3, ATG4A, ATG4D, ATG7, ATL2, ATOH1, ATOSA, ATOSB, ATOX1, ATP10A, ATP10D, ATP11B, ATP13A2, ATP1B3, ATP2B2, ATP2C2, ATP5F1A, ATP5F1C, ATP5IF1, ATP5MC2, ATP5MC3, ATP5MG,
ATP5MJ, ATP5MK, ATP5PB, ATP5PD, ATP6AP1, ATP6V0A1, ATP6V0A2, ATP6V0A4, ATP6V0E1, ATP6V1C2, ATP6V1E1, ATP6V1H, ATP8A1, ATP8A2, ATP8B1, ATP8B2, ATP8B3, ATP8B5P, ATP9A, ATR, ATRNL1, ATXN2L, AUH, AUNIP, AURKAIP1,
AUTS2, AVEN, AVPI1, AVPR1B, AXL, B2M, B3GALNT2, B3GNT7, B4GALNT2, B4GALNT4, B4GALT1, B9D2, BAALC, BABAM2, BAD, BAG1, BAG4, BAHD1, BAIAP2, BANF1, BAP1, BARD1, BATF2, BATF3, BBIP1,
BBOF1, BBS1, BBS10, BBS2, BBS4, BBS5, BBS9, BCAM, BCAP29, BCAS2, BCAS3, BCAS4, BCCIP, BCHE, BCKDHB, BCL11A, BCL11B, BCL2L11, BCL2L12, BCL6B, BCL7A, BCL9, BCO2, BDH2, BDP1,
BEAN1, BEND5, BEND6, BET1, BEX1, BEX5, BFAR, BGN, BHLHE41, BHMT, BICC1, BICD1, BICDL1, BICDL2, BIK, BIRC2, BIRC3, BLCAP, BLM, BLMH, BLOC1S2, BLOC1S3, BLOC1S5, BLOC1S5-TXNDC5, BLOC1S6,
BLTP2, BLTP3A, BLVRA, BLVRB, BLZF1, BMAL1, BMP2, BMP2K, BMP8B, BMPR2, BMS1, BNC1, BNIP3L, BOD1L1, BOLA1, BOLA3, BOLA3-DT, BORA, BORCS5, BORCS7, BORCS7-ASMT, BPIFB2, BPNT1, BPNT2, BRAF,
BRAP, BRCA1, BRCA2, BRCC3, BRD1, BRD8, BRD9, BRF1, BRF2, BRINP2, BRIX1, BRK1, BRME1, BROX, BRSK2, BRWD1, BSN, BSN-DT, BSND, BTAF1, BTBD10, BTBD17, BTBD2, BTBD6, BTBD8,
BTBD9, BTD, BTF3L4, BTN1A1, BTN2A1, BTN3A2, BUD13, BUD23, BZW1, C10orf53, C10orf88, C10orf95, C11orf24, C11ORF48, C11orf52, C11orf65, C11orf71, C11orf91, C12orf56, C14orf39, C14orf93, C15orf40, C16orf95, C18ORF21, C18orf63,
C19orf44, C19orf47, C19orf48P, C1D, C1GALT1, C1GALT1C1, C1orf116, C1orf174, C1orf21, C1orf220, C1orf53, C1orf54, C1orf56, C1orf87, C1QBP, C1QTNF1, C1QTNF4, C1R, C1RL, C21orf91, C22orf23, C2CD3, C2CD4C, C2CD5, C2orf42,
C2orf69, C2orf76, C3, C3orf38, C3orf52, C3orf62, C3orf70, C3orf80, C4orf33, C4orf36, C4orf46, C5orf15, C5orf22, C5orf24, C5orf34, C5orf52, C6orf118, C6orf120, C6orf52, C6orf62, C6orf89, C7orf25, C8orf33, C8orf48, C9orf163,
C9orf72, CA13, CA14, CA2, CA3, CA5B, CA8, CAAP1, CAB39L, CABCOCO1, CABP7, CACFD1, CACNA1A, CACNA1B, CACNA1C, CACNA1E, CACNA1H, CACNA2D1, CACNA2D3, CACNB2, CACNG3, CACTIN-AS1, CAGE1, CALCA, CALCOCO2,
CALCRL, CALHM2, CALM2, CALU, CALY, CAMK2D, CAMK2N1, CAMK4, CAMKK1, CAMKMT, CAMSAP1, CAMSAP3, CAMTA2, CAND1, CANX, CAP1, CAP2, CAPN10, CAPN15, CAPN6, CAPRIN2, CAPS2, CAPZA1, CARD8, CARD8-AS1,
CARINH, CARM1, CARMIL1, CARMIL2, CARS2, CARTPT, CASC15, CASC2, CASC3, CASK, CASKIN2, CASP9, CAST, CASTOR1, CASZ1, CATSPERE, CATSPERG, CAV1, CAV2, CAVIN1, CBFA2T2, CBLB, CBLC, CBLL1, CBLN3,
CBLN4, CBX3, CBX7, CBY1, CC2D1A, CC2D2B, CCAR1, CCBE1, CCDC102A, CCDC107, CCDC12, CCDC121, CCDC122, CCDC124, CCDC13, CCDC134, CCDC137, CCDC138, CCDC14, CCDC141, CCDC15, CCDC150, CCDC152, CCDC159, CCDC163,
CCDC170, CCDC171, CCDC174, CCDC175, CCDC178, CCDC181, CCDC191, CCDC28A, CCDC28B, CCDC3, CCDC38, CCDC39, CCDC43, CCDC51, CCDC57, CCDC59, CCDC62, CCDC66, CCDC68, CCDC81, CCDC82, CCDC83, CCDC85A, CCDC85C, CCDC87,
CCDC88A, CCDC93, CCDC97, CCKBR, CCL2, CCN2, CCN3, CCNA1, CCNB2, CCNE2, CCNF, CCNG1, CCNG2, CCNI, CCNK, CCNQ, CCNT2, CCNYL1, CCPG1, CCS, CCSER2, CCT3, CCT6A, CCT6A2P, CCT6A3P,
CCT6B, CCT7, CCT8, CD109, CD164L2, CD177, CD274, CD2BP2, CD300A, CD300LG, CD302, CD34, CD40, CD44, CD46, CD47, CD55, CD58, CD59, CD7, CD70, CD82, CD8B, CD99P1, CDA,
CDADC1, CDAN1, CDC14B, CDC20B, CDC23, CDC25A, CDC25C, CDC26, CDC37, CDC37L1, CDC42, CDC42BPB, CDC42EP2, CDC42EP4, CDC42SE2, CDC7, CDCA2, CDCP1, CDH10, CDH15, CDH18, CDH2, CDH23, CDH3, CDH6,
CDH9, CDHR1, CDIN1, CDIPT, CDK10, CDK11A, CDK11B, CDK16, CDK19, CDK2, CDK5RAP1, CDK5RAP3, CDK7, CDK8, CDKAL1, CDKL2, CDKN1B, CDKN2AIP, CDKN2B, CDKN3, CDNF, CDO1, CDPF1, CDS1, CDT1,
CDYL2, CEBPA, CEBPG, CECR3, CELF3, CELF6, CELSR1, CELSR3, CEND1, CENPBD1P, CENPE, CENPK, CENPL, CENPO, CENPP, CENPQ, CENPV, CEP104, CEP112, CEP126, CEP131, CEP135, CEP152, CEP162, CEP170,
CEP170B, CEP19, CEP192, CEP20, CEP250, CEP290, CEP350, CEP41, CEP44, CEP57, CEP57L1, CEP63, CEP70, CEP72, CEP76, CEP78, CEP83, CEP89, CEP97, CER1, CERCAM, CERS4, CERS5, CERS6, CES1P1,
CES2, CETN2, CETN3, CFAP100, CFAP157, CFAP161, CFAP206, CFAP20DC, CFAP210, CFAP221, CFAP251, CFAP298, CFAP300, CFAP410, CFAP418, CFAP43, CFAP44, CFAP46, CFAP47, CFAP58, CFAP61, CFAP65, CFAP69, CFAP70, CFAP73,
CFAP74, CFAP77, CFAP91, CFAP97, CFDP1, CFL1P1, CFL2, CFTR, CGGBP1, CGRRF1, CHAF1B, CHAMP1, CHCHD1, CHCHD2, CHCHD4, CHCHD5, CHCHD6, CHCT1, CHD7, CHD8, CHEK1, CHEK2, CHERP, CHGB, CHI3L1,
CHIC1, CHIC2, CHKB, CHKB-CPT1B, CHLSN, CHM, CHMP1B, CHMP4C, CHMP5, CHMP6, CHN1, CHPT1, CHRAC1, CHRD, CHRDL1, CHRNA5, CHRNA9, CHRNB4, CHRNE, CHST11, CHST15, CHST2, CHST4, CHST6, CHST9,
CHSY1, CHTF18, CHTF8, CHUK, CIAO1, CIAO2A, CIAO2B, CIAO3, CIBAR1, CIBAR1-DT, CIDEA, CIDECP1, CIMAP3, CIMIP6, CIPC, CIRSR, CISD2, CISD3, CISH, CIT, CITED2, CITED4, CKAP2, CKAP2L, CKAP4,
CKAP5, CKLF, CKLF-CMTM1, CLASRP, CLCN6, CLDN1, CLDN19, CLDN23, CLDN3, CLDN4, CLEC11A, CLEC2L, CLGN, CLIC3, CLIC4, CLIP1, CLIP4, CLMB, CLN5, CLN6, CLN8, CLOCK, CLP1, CLPTM1L, CLPX,
CLSPN, CLSTN3, CLTB, CLU, CLUL1, CLVS1, CLXN, CLYBL, CMC2, CMC4, CMPK1, CMPK2, CMSS1, CMTM4, CMTM5, CMTM6, CMTM8, CMTR1, CMTR2, CMYA5, CNDP2, CNIH4, CNKSR1, CNKSR3, CNMD,
CNN3, CNOT1, CNOT11, CNOT2, CNOT4, CNOT6, CNOT6L, CNOT7, CNOT9, CNPPD1, CNPY4, CNTFR, CNTLN, CNTN1, CNTN5, CNTNAP2, CNTNAP4, CNTNAP5, COA1, COA4, COA5, COBLL1, COG2, COG3, COG5,
COG6, COG7, COG8, COL12A1, COL13A1, COL14A1, COL1A2, COL22A1, COL24A1, COL25A1, COL4A3, COL4A4, COL4A6, COL5A1, COL5A3, COL6A2, COLCA1, COLEC12, COLQ, COMMD1, COMMD10, COMMD2, COMMD3, COMMD3-BMI1, COMMD4,
COMMD5, COMMD6, COMMD8, COMMD9, COMTD1, COP1, COPA, COPB1, COPB2, COPE, COPG1, COPG2, COPS2, COPS3, COPS4, COPS8, COPZ1, COQ10B, COQ2, COQ3, COQ4, COQ7, COQ8A, COQ8B, CORO1B,
CORO2B, COX10, COX15, COX16, COX17, COX19, COX4I1, COX6A1, COX7A2, COXFA4, CPAMD8, CPE, CPED1, CPLANE1, CPLANE2, CPLX3, CPNE5, CPNE7, CPNE8, CPNE9, CPQ, CPSF4, CPSF7, CPVL, CR1,
CRABP1, CRACDL, CRAT, CRCP, CREBRF, CREG1, CRELD2, CRIM1, CRIPT, CRISPLD2, CROT, CRPPA, CRTC1, CRTC3, CRY2, CRYL1, CS, CSDC2, CSGALNACT2, CSK, CSKMT, CSMD1, CSNK1G1, CSNK1G3, CSNK2A1,
CSNK2A2, CSPG4, CSPG5, CSRNP2, CSRP2, CST3, CST9, CSTF2, CSTF3, CSTPP1, CT62, CTAGE7P, CTCF, CTDSP1, CTDSPL, CTDSPL2, CTH, CTNNA2, CTNNAL1, CTNND2, CTNS, CTSD, CTSH, CTSL, CTSO,
CTSZ, CTU1, CTU2, CTXN1, CTXN2, CUL2, CUL3, CUL5, CUTC, CWC15, CWC22, CWC27, CWF19L1, CWF19L2, CWH43, CX3CL1, CXCL1, CXCL16, CXCL2, CXCL3, CXCL5, CXCL6, CXorf38, CXorf58, CXXC4,
CYB561, CYB5A, CYB5B, CYB5R5, CYBC1, CYBRD1, CYC1, CYFIP1, CYGB, CYLD, CYP24A1, CYP27A1, CYP27B1, CYP2J2, CYP2U1, CYP39A1, CYP4V2, CYP4X1, CYRIB, CYSTM1, CYTH1, CYTH3, CYTL1, CZIB, D21S2088E,
D2HGDH, DAAM2, DACH1, DACH2, DACT2, DAD1, DAGLA, DAGLB, DALRD3, DAP, DAP3, DAPK1, DAPK2, DARS1, DARS2, DAW1, DAZAP2, DBF4, DBF4B, DBI, DBIL5P, DBNDD1, DBT, DBX2, DCAF10,
DCAF11, DCAF12L1, DCAF12L2, DCAF13, DCAF16, DCAF5, DCAF6, DCAKD, DCBLD1, DCBLD2, DCDC1, DCHS1, DCLRE1C, DCP1A, DCP2, DCPS, DCTD, DCTN4, DCTN5, DCTN6, DCUN1D4, DCXR, DDB1, DDHD1, DDHD2,
DDI2, DDIT4L, DDR2, DDX11L2, DDX12P, DDX17, DDX18, DDX19A, DDX23, DDX31, DDX42, DDX47, DDX5, DDX50, DDX52, DDX54, DDX59, DDX6, DDX60, DDX60L, DEAF1, DECR1, DEDD, DEF6, DEF8,
DEGS2, DEK, DELE1, DEMA1, DENND1B, DENND2B, DENND2C, DENND3, DENND4A, DENND5B, DENND6A, DEPDC4, DEPDC5, DEPDC7, DERA, DERL1, DERL2, DES, DESI1, DET1, DEUP1, DEXI, DFFB, DGCR5, DGKA,
DGKG, DGKI, DGKK, DHDDS, DHDH, DHFR, DHFR2, DHH, DHODH, DHPS, DHRS12, DHRS3, DHRS4, DHX30, DHX32, DHX35, DHX40, DHX57, DHX8, DIAPH2, DIAPH3, DIMT1, DIP2C, DIPK1A, DIRAS2,
DIRAS3, DIS3, DIS3L2, DISC1, DISP1, DKC1, DLAT, DLG1, DLG2, DLK1, DLK2, DLL3, DLL4, DLX1, DMAC2L, DMC1, DMKN, DMRT1, DMWD, DMXL1, DMXL2, DNAAF10, DNAAF11, DNAAF3, DNAAF4-CCPG1,
DNAAF8, DNAAF9, DNAH10, DNAH11, DNAH12, DNAH6, DNAH7, DNAH9, DNAI2, DNAI3, DNAI4, DNAJA1, DNAJA2, DNAJB11, DNAJB2, DNAJB9, DNAJC1, DNAJC10, DNAJC13, DNAJC14, DNAJC15, DNAJC17, DNAJC21, DNAJC24, DNAJC27,
DNAJC27-AS1, DNAJC28, DNAJC3, DNAJC30, DNAJC9, DNAJC9-AS1, DNAL1, DNAL4, DNASE1L1, DNM1, DNM1L, DNM2, DNM3, DNMT1, DNPH1, DOCK2, DOCK5, DOCK8, DOCK9, DOK4, DOK5, DOK6, DOLK, DOLPP1, DORIP1,
DPH1, DPH3, DPH5, DPM3, DPP4, DPP6, DPP7, DPP8, DPP9, DPY19L2, DPY19L2P2, DPY19L2P4, DPY19L3, DPY19L4, DPY30, DPYD, DPYSL2, DPYSL3, DPYSL5, DR1, DRAM2, DRC1, DRC11, DRC12, DRC2,
DRC5, DRD1, DRD2, DRD5, DRG1, DROSHA, DSC2, DSC3, DSCAM, DSCC1, DSP, DSTYK, DTD2, DTWD1, DTWD2, DTX3L, DTYMK, DUOX1, DUS1L, DUS2, DUS4L, DUSP1, DUSP10, DUSP12, DUSP14,
DUSP18, DUSP2, DUSP22, DUSP4, DUSP6, DUSP7, DUSP8, DXO, DYDC1, DYDC2, DYNC1H1, DYNC1I1, DYNC1I2, DYNC1LI1, DYNC2H1, DYNC2I2, DYNLL1, DYNLRB2, DYNLT2, DYNLT2B, DYNLT3, DYNLT5, DYRK1A, DZANK1, E2F1,
E2F2, E2F4, E2F5, E2F6, E2F8, E4F1, EAF1, EAF2, EAPP, EBAG9, EBI3, EBPL, ECD, ECH1, ECI1, ECI2, ECRG4, ECSIT, ECT2L, EDA, EDC3, EDEM1, EDEM2, EDEM3, EDF1,
EEF1AKMT2, EEF1AKMT3, EEF1B2, EEF1DP3, EEF2KMT, EEIG1, EEIG2, EEPD1, EFCAB10, EFCAB13, EFCAB6, EFCAB7, EFCC1, EFEMP1, EFHB, EFHC1, EFHC2, EFHD1, EFNA2, EFNA4, EFNB3, EFR3A, EFR3B, EGFEM1P, EGFL6,
EGFR, EGR1, EHD3, EHHADH, EID1, EID2, EIF1, EIF1B, EIF2B1, EIF2B5, EIF2D, EIF2S3, EIF3D, EIF3G, EIF3I, EIF3J, EIF3L, EIF4A1, EIF4B, EIF4E2, EIF4EBP3, EIF4ENIF1, EIF5, EIF5A2, EIF5B,
EIF6, ELAPOR2, ELAVL3, ELAVL4, ELF4, ELK3, ELMO1, ELMO3, ELMOD1, ELMOD2, ELMOD3, ELOC, ELOF1, ELOVL3, ELOVL7, ELP1, ELP2, ELP3, ELP4, ELP6, EMB, EMBP1, EMC2, EMC3, EMC4,
EMC6, EMC7, EMD, EME1, EMID1, EMILIN2, EMILIN3, EML1, EML5, EMP2, ENAH, ENG, ENGASE, ENO4, ENOPH1, ENOX1, ENPP4, ENPP5, ENTPD2, ENTPD3, ENTPD3-AS1, ENTPD4, ENTPD5, ENTR1, ENTREP2,
ENTREP3, EOMES, EP400, EPB41L4A, EPC2, EPCIP-AS1, EPG5, EPHA3, EPHA4, EPHA6, EPHB2, EPHB6, EPHX2, EPHX3, EPM2A, EPS15, EPSTI1, ERBIN, ERC1, ERC2, ERCC3, ERCC4, ERCC6, ERCC6L2, ERCC6L2-AS1,
ERCC8, EREG, ERG28, ERGIC2, ERGIC3, ERI1, ERI2, ERI3, ERICH3, ERICH5, ERICH6, ERLEC1, ERLIN1, ERMAP, ERMARD, ERN1, ERN2, ERO1A, ERO1B, ERP29, ERP44, ERVK13-1, ESD, ESPL1, ESRP1,
ESRRA, ESRRG, ESX1, ESYT3, ETF1, ETFA, ETFDH, ETNPPL, ETV3, ETV5, ETV6, ETV7, EVC2, EVI5L, EXD2, EXO1, EXO5, EXOC1, EXOC2, EXOC3, EXOC3-AS1, EXOG, EXOSC1, EXOSC3, EXOSC5,
EXOSC6, EXOSC7, EXPH5, EXT1, EXT2, EXTL3, EYA1, EYA2, EYA3, EZH2, F11, F3, F5, FA2H, FAAH, FAAH2, FABP7, FADS3, FADS6, FAF2, FAH, FAHD1, FAHD2A, FAHD2B, FAIM,
FAM110B, FAM110D, FAM111A, FAM114A2, FAM117B, FAM131C, FAM133B, FAM135A, FAM135B, FAM13A, FAM13B, FAM13C, FAM149A, FAM149B1, FAM151B, FAM156A, FAM161A, FAM161B, FAM168B, FAM171A1, FAM171B, FAM174A, FAM177B, FAM184B, FAM185A,
FAM201A, FAM204A, FAM20B, FAM216A, FAM217B, FAM218A, FAM219A, FAM222A, FAM227B, FAM229B, FAM234A, FAM241A, FAM3B, FAM47E, FAM47E-STBD1, FAM50A, FAM53A, FAM76A, FAM78B, FAM86B2, FAM86C1P, FAM86C2P, FAM86DP, FAM86EP, FAM86HP,
FAM89A, FAM91A1, FAN1, FANCB, FANCC, FANCD2, FANCE, FANCF, FAR1, FARP2, FARSB, FASTK, FASTKD2, FASTKD3, FASTKD4, FAT4, FAXC, FAXDC2, FBH1, FBL, FBLL1, FBLN2, FBLN5, FBN1, FBN2,
FBP1, FBRSL1, FBXL13, FBXL14, FBXL15, FBXL17, FBXL18, FBXL19, FBXL20, FBXL21P, FBXL3, FBXL4, FBXL5, FBXL6, FBXO11, FBXO17, FBXO21, FBXO22, FBXO25, FBXO28, FBXO30, FBXO33, FBXO38, FBXO39, FBXO4,
FBXO40, FBXO41, FBXO42, FBXO45, FBXO47, FBXO7, FBXO8, FBXW2, FBXW4, FBXW8, FCF1, FCHO2, FCHSD2, FCSK, FDX2, FEN1, FERD3L, FERMT2, FES, FEZ2, FGD6, FGF11, FGF12, FGF13, FGF14-IT1,
FGF18, FGF22, FGF23, FGF4, FGF5, FGFR4, FGGY, FGL2, FHAD1, FHIP1A, FHIP1B, FHIP2B, FHIT, FHOD1, FIBCD1, FIBIN, FIG4, FIGN, FIGNL1, FIP1L1, FIRRM, FKBP3, FKBP5, FKBP9, FKTN,
FLCN, FLJ13224, FLJ30679, FLJ33534, FLJ36777, FLNC, FLRT3, FLT3, FLVCR1, FLVCR1-DT, FLYWCH2, FMC1, FMN1, FMNL1, FMO4, FMR1, FN1, FN3K, FNBP1L, FNBP4, FNDC1, FNDC3A, FNDC4, FNIP1, FNIP2,
FNTA, FOLH1, FOSL1, FOSL2, FOXA3, FOXD1, FOXD2, FOXE3, FOXH1, FOXN2, FOXN3, FOXN4, FOXO4, FOXQ1, FOXRED1, FPGS, FPGT, FPGT-TNNI3K, FRA10AC1, FRAT1, FREM3, FRG1, FRG1BP, FRMD3, FRMD6-AS1,
FRMPD4, FRRS1, FRRS1L, FRS2, FRS3, FRY, FRYL, FRZB, FSAF1, FSIP2, FSTL1, FSTL5, FTCDNL1, FTSJ3, FUBP3, FUCA1, FUCA2, FUOM, FUT2, FUT9, FXR2, FXYD3, FXYD6, FYCO1, FZD10,
FZD2, FZD4, G0S2, GAB1, GAB2, GAB3, GAB4, GABARAPL2, GABPA, GABPB1, GABPB1-IT1, GABRA2, GABRG2, GABRG3, GADL1, GAL3ST3, GALE, GALK2, GALNT11, GALNT13, GALNT16, GALNT18, GALNT3, GALNT5, GALNT6,
GALNT8, GALNT9, GALNTL6, GALT, GAMT, GAN, GANC, GAPVD1, GAREM1, GARRE1, GART, GAS2L1, GAS2L3, GAS5, GAS7, GASK1A, GATAD2A, GATB, GBA1LP, GBE1, GBGT1, GBX1, GCA, GCC1, GCC2,
GCFC2, GCGR, GCH1, GCLC, GCN1, GCNT2, GDA, GDAP1L1, GDAP2, GDE1, GDF10, GDPD2, GEMIN2, GEMIN4, GEMIN6, GEMIN8, GEMIN8P4, GEN1, GET1, GET3, GET4, GFI1B, GFM1, GFM2, GFOD2,
GFUS, GGACT, GGPS1, GH1, GH2, GHDC, GID4, GIN1, GINM1, GINS3, GIPC2, GIPR, GJA3, GJA5, GJB6, GJB7, GJC3, GJD2, GK, GKAP1, GLA, GLB1L2, GLE1, GLI4, GLIPR1L2,
GLMN, GLOD4, GLP1R, GLRA1, GLRA2, GLRA3, GLRA4, GLRB, GLRX, GLRX5, GLT1D1, GLT8D1, GLUL, GLYR1, GMDS, GMEB2, GMNC, GMPPA, GMPPB, GMPR, GMPR2, GNA11, GNA12, GNA13, GNA14,
GNAO1-AS1, GNAQ, GNB1, GNB1L, GNB4, GNG11, GNG13, GNG2, GNG3, GNG8, GNGT2, GNPAT, GNPTAB, GNRHR2, GNS, GOLGA1, GOLGA2, GOLGA3, GOLGA5, GOLGA7, GOLGA7B, GOLGA8B, GOLGB1, GOLM2, GOLPH3,
GOLPH3L, GOLT1A, GOLT1B, GON7, GOPC, GORAB, GOSR1, GOSR2, GOT1, GPAA1, GPALPP1, GPAM, GPATCH11, GPATCH2, GPATCH2L, GPATCH3, GPATCH4, GPBAR1, GPBP1L1, GPC1, GPC6, GPCPD1, GPD1L, GPM6B, GPN1,
GPN3, GPR137B, GPR139, GPR143, GPR150, GPR153, GPR155, GPR157, GPR161, GPR176, GPR19, GPR27, GPR37L1, GPR6, GPR62, GPR63, GPR75, GPR75-ASB3, GPR83, GPRASP1, GPRC5A, GPRC5C, GPRIN3, GPSM1, GPSM2

Gene set: H3K4me2_H9
